# MLX (MAX dimerization protein MLX) (part 1 of 2)

Organism: Homo sapiens
Source: GTRD 20.06
Method: at least one ChIP-seq meta-cluster of the factor in the promoter, -1000 to +100 bp from the transcription start site

Bound genes (5379):
EPS8, SPATA1, ENSG00000272853, SOCS2, SELENOS, TTC9C, RMI1, SPIN3, TCEANC2, UBC, SFI1, POLH, SERINC5, VTA1, RAB26, RAB5A, CAAP1, ESPN, RNASEK-C17orf49, STC2, H3-3B, DAPK2, MIEN1, STAP2, PRKCH,
LINC03100, ASH2L, ATP8B1, EEF1A1P45, GSTO1, ENSG00000242073, NDUFB6, TMPRSS3, CUL4A, NOP10, OVGP1, PUS1, TTC32, NMNAT1, PLLP, ST6GAL1, VPS11, MCM4, PAPOLA, RMP24, MRPS14, TICRR, PLEKHF2, TOMM22, ENSG00000258404,
ENSG00000255921, LINGO1-AS1, GNE, NUP43, CHST9, KLF11, ENSG00000231304, SLC2A8, EEF1G, DRAP1, CCT4, NCAPG2, TAS1R1, ENSG00000272192, CPD, TDRD7, GPN2, STIM2-AS1, FBXL17, ENSG00000223473, INTS12, BRCA2, INTS1, ENSG00000229155, LDLRAD4,
ZNF146, MIR6081, CNOT9, CT75, DENND4A, AC084018.1, BMS1, GET1, SEC14L6, ZDHHC1, TP53INP1, AC008750.5, PGAP2, MPDU1, CFAP96, SPRED2, ENSG00000253695, ADGRG3, AL691482.3, HAUS1, LONRF3, PBLD, CDON, EIF2D, ANXA2,
ZC3HC1, ENSG00000278400, ENSG00000203804, GAPDH, ZNF764, CSAD, COMMD8, RLF, C1QBP, EFEMP2, RGMB, TNPO2, ENSG00000279283, GALK1, CHD9, PDPR2P, ORC5, PLEKHB1, ENSG00000235944, NOC3L, AL356310.1, CNKSR3, PNISR, DNALI1, OSBPL6,
CRTC2, GRK3, RAB11FIP1, NAA50, RBFOX2, OSMR, NDUFV2, LIN28B-AS1, CAPN10-DT, SLC39A3, AC010504.1, RNF115, CRACD, RXFP4, SP5, TTC33, AL390294.1, ITPKA, TTL, PPP1R3E, ENSG00000279257, CDR2, TMEM63B, GLA, SYT4,
MYO1B, IQGAP2, ZNF276, AL022157.1, DYNC2I1, ZNF792, FBXL19-AS1, RPL5, GGA2, USP24, MED9, ZBED11, RBM17, ANKRD26, SLC1A5, CEBPA-DT, EFNA1, PTCH1, THOC5, TF, RNFT2, VARS1, MXRA7, PHF3, AP001437.1,
RRBP1, RASAL2, ENSG00000279322, HSBP1, AC139530.1, HNRNPL, RILP, EPOR, KRTCAP2, AF111167.1, GSK3A, RPL19, LNPK, IARS2, LEPR, ENSG00000235010, LINC01291, CRYZL2P, ZNF688, EPHX1, RPP38, BPIFB1, RAB37, DLC1, SKIC3,
SLC33A1, RNVU1-15, POR, NRP1, OTOP2, MSANTD2, OAT, ARHGEF39, GPRC5D-AS1, INO80B-WBP1, AC104662.2, ERCC1, KCTD7, THOC2, GFI1B, ITGA7, SEC1P, MYDGF, DGAT1, TFEB, ALDH3A2, NAMPT-AS1, AC009961.1, CDC42, ZZZ3,
ZC3H11A, SPRYD4, ENSG00000279852, OR7E14P, APOA2, COIL, FAM133B, CMTM8, ARL8B, BMPR1A, VTRNA1-2, SLC25A12, SERPINA11, ETV4, TPM1, ENSG00000279259, NUP205, CLK2, RNU4-1, LOC101927702, GK5, CRACR2B, SLC3A2, ARNT, ENSG00000249740,
ENSG00000273345, TUBGCP6, TAF4, AL627171.1, MED28-DT, ARSB, PDCD2, CASTOR3P, NEMP1, CKLF-CMTM1, VMP1, RIPK1, BIN1, NHLRC1, TRIM46, MICU1, RSPRY1, QTGAL, LINC01126, TNPO1, PMPCB, APOA1, MPC1, PDGFRB, LCN15,
LPIN2, SLC60A2, NOM1, ZNF165, LOC101928565, COG2, SCARNA2, AC012485.1, MIR5696, PLCD1, ZHX2, ARHGEF25, PIWIL2, FRA10AC1, DCAF15, SNRPC, FUNDC2, KIAA0753, SNORA26, ENSG00000255992, ABHD12, DOP1B, CLDN6, OSGIN1, ALG8,
KLHL27, ST20, NABP1, BMF, RNU6-317P, UCHL3, MIR153-1, SEC23A, AL137802.2, MAFF, HBP1, SLC39A8, OVCA2, NOLC1, RNY4P10, SLC28A1, KIF20B, ENSG00000273217, ENSG00000273171, NFATC4, YTHDF1, TVP23C-CDRT4, RCAN1, CYP3A43, HSD17B2,
TGS1, LOC124904890, MAP2K3, TEX14, UNC45A, PDLIM1, SMARCC2, ABLIM1, RNF187, MXD1, LZIC, MRTFA, ATP7B, CNNM2, LIPC, MIR22HG, RHOF, TIMM21, HERPUD2-AS1, RPL4, LOC124903031, NPPA-AS1, DNAJB9, HSPH1, ENSG00000268858,
CREB1, ARHGEF2, TMEM70, TNS1, CLN8-AS1, TAF3, RNF220, NORAD, JMJD1C, AC111182.1, EIF4EBP1, CSTPP1, FOSL2, AL121906.1, EPG5, TACO1, RNU12, Z93241.1, CUEDC1, PRELID1, MICU2, ZNF670-ZNF695, MCL1, NR6A1, MYBL2,
FASTKD5, AC007991.3, RBBP4, PEDS1-UBE2V1, DGCR8, RELB, RHEBL1, MYO9A, DLST, IFT38, ENSG00000275944, KLC1, ENSG00000272721, RNU6-880P, NEK2, RGS5, SLF2, FAM86B3P, SLCO4A1, SMG1P5, KBTBD6, TIAL1, PHF13, AP001267.2, NMRAL1,
ENSG00000252192, ASF1B, PBX3, DENND6A, IFITM2, LINC02363, ENSG00000248740, AC026191.1, ZSCAN12, HISLA, TBX10, AC016773.1, AL807757.2, RNVU1-31, SDF2, MAPK6, RHOB, ID2, ZNF337, NDUFC1, CHD2, MCM8-AS1, RIMOC1, MRPS15, SCAMP5,
ZBTB33, UBXN10, NAT9, EME1, ERAP1, SENP5, AATF, ANKAR, RAE1, RAD51, H6PD, GIPC1, AC134772.1, ZNF526, ZBED8L, TMEM219, PAIP2, ENSG00000268186, NUP35, AC090844.2, TPD52L2, SERPINA10, LOX, AL354861.3, NIPSNAP1,
PCSK4, UVSSA, ORMDL3, RRP1, ENSG00000267001, FAM86EP, ELF2, R3HDM2, GPHN, ANKRD23, TBC1D10B, DCP1B, KMT5C, DISC1, CDK6, CFAP410, SMC3, ENSG00000259251, PCBP2, CST5, HBZP1, MTHFD1L, MFSD1, RAD51C, TCEA2,
ZNF304, NUTF2, SP3, ENSG00000167807, SERPINA6, ZNF451, AC008686.1, HSP90AB1, MAPK8, AFF4, ADAMTS6, ENSG00000253603, NUP98, MIMT1, AC137630.3, ZNF23, HSPA4, KRTAP5-7, COL27A1, FTCDNL1, TASOR, HOGA1, KBTBD4, S100P, FAM185A,
HIRA, MAPDA, RIOX1, MIR4522, AC064801.1, AP3M2, TOR1B, EIF2AK4, TLCD3B, TOR4A, IPO8, LACTB2, SLC31A2, NINJ1, AKR7A2, SMARCD1, TMEM18, ENSG00000257303, RASSF4, ENSG00000258504, MBD6, RPS13, ORAI1, BRI3, PAPSS1,
CDK11B, SCP2, BTBD19, ENSG00000275395, GRN, SLC39A5, PRKD3-DT, SOAT1, WDR31, SH3BP1, AC002310.2, TATDN1, RCL1, PIH1D1, MOGAT1, AP002761.4, ENSG00000255966, PSMA6, ZFPL1, AP001453.1, RC3H1-DT, CABIN1, MPDU1-AS1, TP53BP2, RBM14,
TBC1D22A, CFAP65-AS1, SIPA1L1, KBTBD6-DT, CRB3, SLC7A5, AP001160.3, AC020891.2, LOC105370532, PGD, SNORA21, ELK4, RNASEH1-DT, TAB3, WASHC5, RNU6-728P, CISD1, MXI1, SLC12A6, LRRC37A5P, UFL1, ZNF121, RHOT1, SACK1G, ENSG00000224579,
CIDECP1, LARP1, GATC, HDGF, SIDT2, ENSG00000259867, ENSG00000169093, MNAT1, REEP6, ATP5MJ, LCORL, TBC1D15, PIERCE2, ENSG00000245322, PDE7A, ENSG00000277524, SLC60A1, ZNF184, LINC00242, LDLR, AC020931.1, URGCP, LYNX1, NR2F1, WDR47,
TUBB4B, TNFSF4, NAT8, FGG, CHPF, FAM86B2, HSPBAP1, LINC03009, SEC23IP, RPS19, MTX3, ENSG00000272384, LPCAT3, TMEM68, GMPPA, VPS37C, PRMT1, MTA1, ATIC, TMEM38A, PAM16, ENSG00000228903, HOXA5, FAM228B, UBE2Q2P1,
LINC01285, AC005920.1, HMGXB4, TSPEAR-AS1, NUP50-DT, PARP1, AC074050.2, CRIPTO, FOSL2-AS1, RFT1, GPATCH3, ATXN7L3, ENSG00000279212, AC010319.3, TMED3, CDV3, SPR, KIFC3, CAPN10, ACTMAP, TFAM, ENSG00000196096, PPFIA3, OTUD7B, ANKRD24,
NOL3, NGEF, AURKAIP1, TBC1D17, TRIB3, RPL22, ENSG00000260342, LOC124903629, COX10, KIF2C, NDFIP2, RNF168, OSER1-DT, RC3H2, MTCO3P47, ENSG00000253552, ZNF747-DT, EIF3B, AMOTL2, LINC02614, NUS1, KNG1, RXRB, PRDX1, MAGOH-DT,
DENND4B, PLXNB1, TBK1, ENSG00000233797, BLOC1S4, CEP63, NES, TOMM6, XRN2, MAN2C1, ZNF593, EIF5B, RNA5SP237, CEACAM16-AS1, ENSG00000276116, WDR70, C1GALT1, TRIT1, DQX1, ODAD3, MTMR14, POLR2D, HK2-DT, ZBTB17, AC008608.2,
PPP2R5B, PSPH, UPF1, PIMREG, ENSG00000230555, NFE2L2, HSD17B4, EIF2A, AGTPBP1, MRPL40, ZC3H6, RPL10P15, TMEM140, ENSG00000279306, LOC100652758, HSPD1, COX11, BICRA-AS2, DHRS2, MIR3180-4, ZNF326, MLPH, ENSG00000231881, SHC2, ENSG00000264538,
BX284668.6, TRIM33, MIR17HG, SDHAF2, GEMIN7, MRO, RAD21, COL18A1-AS2, CTNNBL1, NOL8, GON7, CLN8, MIR4317, ENSG00000250362, RANBP1, SEC23A-AS1, NUCLEOLIN, NEDD1, MDN1, ENSG00000280607, RPS27, METAP1D, AC087752.3, MED27, CLEC16A,
ENSG00000271938, MITD1, CELSR3, MRPS34, RER1, ZNF202, ENSG00000267314, TCP11L1, C9orf72, DUSP3, MCM10, GLTPD2, PLG, DNAAF19, ENSG00000277072, FEM1C, RAB32, HMGCL, MARCHF8, HIST1H3C, ENSG00000279901, NPRL3, MYLIP, SMIM7, SLC36A1,
NDRG1, UTS2B, ATF6, MIR7973-1, CD68, KIFC2, GUSB, RABGGTB, CGRRF1, LOC105369728, RFC1, SLC22A23, PPT1, ENSG00000280331, ATP6V1H, KNL1, AL161937.1, ENSG00000197099, ENSG00000273047, ENSG00000271991, AC079305.1, C6orf136, LOC105376060, ENSG00000159216, TTC39C,
ENSG00000258527, ENSG00000228750, AL592402.1, GPR155, GGCX, TUBGCP5, SLC39A4, FAM117A, NUCB2, ZC3H10, CEP55, RIPK4, SPOCK2, TMED2, CDKN1B, ENSG00000212127, POLR1HASP, RGN, SQLE-DT, CHILL1, RN7SL521P, PHYH, CPSF4, NELFCD, NCOR1,
ZNF674-AS1, GTF2A1, Z93930.3, AL137856.1, SMOC1, DHODH, ZNF649, ANAPC2, MRPL30, NPTN, RUNDC3A, LINC02166, CRY2, ALDH4A1, NAGLU, SEZ6, AZIN1, AC013546.1, PRAG1, ALDH3B1, ZFAND2B, KCNH6, FST, XPO6, JAG1,
IRF9, MIA2, IL32, PRKCZ, AGK, ENSG00000259424, STX10, AJ009632.2, BIRC5, EARS2, PPIA, C7orf25, ZNF169, HSPB1, AL139412.1, HNRNPUL2-BSCL2, RANBP3, PRKDC, ENTPD1-AS1, LUC7L3, ADRM1, GLCE, BRME1, PHF20L1, RNY3,
ADNP2, TLE1, ENSG00000245958, HINFP, DDX11L5, ENSG00000231170, NFIL3, CSRNP2, SPEN, PKLR, ZNF362, PLEKHJ1, ZIM2, DNAJC27, SUSD2, ATF7-NPFF, ABCA7, RASGRF1, LAMTOR5-AS1, UBR2, AC005537.1, SETDB1, GSTM3, H1-10, GATAD2A,
MPND, UQCC2, VPS50, ENSG00000280734, PRRG2, STRN, ZFAND5, CWF19L2, GUCD1, MORN1, CENPX, RNF43, POLR1G, GTF3C1, FXR2, ZBTB24, ENSG00000229862, PPP4R3A, H3-3A, DCPH1, METTL15, ATP6V0CP3, CLDN7, DLGAP4-AS1, ISM2,
SUGT1, GCNT1, IDH1-AS1, OGFR-AS1, ITGA9-AS1, PXN, NCSTN, COMMD2, ENSG00000255507, RAP1B, PPID, ENSG00000257327, INKA2-AS1, PRMT7, ILK, L3MBTL1, ENSG00000259467, TRAM2-AS1, SH2D2A, WDR25, C8G, COA7, SMDT1, PPP1R9A, G0S2,
LPIN1, SERPINB1, RPL10A, RNU6ATAC, MFN2, TRAPPC4, ARMH3, TOB1, SNX15, KRI1, ATXN2L, TRAPPC2L, QKI, HTT, ENSG00000236307, TK1, PRPF4, DVL2, NDST1, BCL6B, CROCCP2, APOB, LEMD3, DNMT3B, ELL,
POLR2K, PPP1R3C, PFKFB3-AS1, MRPL11, SLC37A4, DDOST, AC073957.1, HSPA1L, PIM3, ACSL5, ENSG00000254233, EVA1A-AS, AC005921.2, AL031665.2, SLC2A9-AS1, MDH2, H1-2, LRP1, TNS2, FOXA1, DNTTIP1, PIAS4, ENSG00000272259, BCOR, JMY,
LAMP1, ENSG00000260000, FLVCR1-DT, RNF130, SOX12, TENT5B, OGDHL, NEURL2, INKA2, EIF3J, ZFYVE26, ZFAND3, AL023806.1, TPRA1, CBX8, ENSG00000268790, UBR5, MMS19, COASY, NKAPP1, NCBP2, SMG7-AS1, MIR4754, AC026803.2, DENND3,
NUP133, USP34, ENSG00000223745, SYP, MCOLN1, NEK7, RAP1GDS1, LONP1, KLRG1, SLX9, TAF1C, PNPLA7, ANKRA2, AC099343.2, PPM1A, VPS9D1, MIF4GD-DT, IBA57, ENSG00000276141, CIDEC, ENSG00000228624, ZNF689, CDK4, LINC02983, WSB2,
ENSG00000228265, YIPF5, LRRC23, SEC22C, GNPDA1, ENSG00000124224, PSMB9, BECN1, ZHX3, CFAP97P1, CAMLG, LASP1, NKPD1, RAB5IF, PSMB8, COQ8B, TSN, PPP1R2, GALE, EVA1A, CARHSP1-DT, IBTK, ENO3, KIF11, C11orf68,
ESYT1, CLASP1, ENSG00000264575, NR2F6, BICRA, CNBD2, ENSG00000267395, SYMPK, RNA5SP60, FAM168B, ENSG00000280890, NDFIP2-AS1, AC008572.1, MCM6, NDUFS1, ZNF318, AC004233.2, ENSG00000196295, ENSG00000198211, JAK3, ZBTB42, ATP8B3, EEF1D, FGFR1, DLL1,
SLC30A10, ATG14, THAP7-AS1, LONRF1, ZNF555, TUBB2A, SIRT6, XTBD1, MTMR2, SLC17A9, PSMD7-DT, NFXL1, ENSG00000278965, DNAAF3, SELENOOLP, MRPL16, SMG1P1, AC008592.2, HSPA1A, MUC5B, SAP30-DT, ZCCHC2, POM121C, NBR2, LOC105274304,
RBSN, MRPS31P5, TOR3A, FBXO31, CZIB, PYURF, SDE2, F7, NFATC3, EIF4A3, MEF2A, LOC124902108, DNAJC30, ENSG00000233058, ATP6V1C1, ZNF84, MFF-DT, RPS6KA3, GATA4, ENSG00000242242, TATDN3, LIN54, PITPNA-AS1, FAM107B, RAD52,
CREBBP, MED23, CINP, TBL1X, CSNK1D, LINC00933, RPL28, AL451085.1, CAMK2B, ENSG00000260526, LOC124904242, CDC26, TSPAN4, LINC02366, ZNF8-DT, UGT2B7, LMBRD2, MED20, DEFB1, MED4, DDX59, PTEN, LOC124904411, SLC30A5, NECAB3,
GPT2, MSH5, VRK3, TLE1-DT, EPO, RABGEF1, SEC63, VSIG10, SERPINA1, AOC4P, PUM2, APPL2, MRPL45, DIXDC1, PIK3CA, SLC44A1, API5, ENSG00000262772, SENP6, FHL1P1, AC008440.3, HYAL2, ENSG00000258620, SH3BGR, APOC3,
CAPNS1, CEP83, RANBP3-DT, BTF3L4, ENSG00000242198, PFKFB3, EFL1, LYPLA1, DHRS4-AS1, LINC01431, LOC124900476, PUS10, EIF3A, ZNF20, CALM1, AKAP10, AC073896.4, LRRC56, AREL1, ATP7A, ENSG00000259522, NFS1, ENSG00000273674, WDR36, PDPR,
FAH, HAAO, SMPD3, SLC51A, MBL2, ABCF1, TMEM41B, CCDC150, ZNRF3-AS1, ENSG00000279719, C5orf63, POLR2C, PANK1, AC090527.3, SORT1, COA1, RPL22P19, SEMA3B, PBRM1, PIK3R3, PCMT1, NUDT4, ZCCHC17, TNKS2-DT, ZNF81,
AL731684.1, TNRC6B, ENSG00000250299, ILKAP, FAM162A, LTAP1, ENSG00000224086, AC145207.7, AL450468.2, PAQR4, CAMKMT, SCARA3, ATP13A4, AP1M2, UCHL5, NDUFAF5, TIMM50, LINC01140, EDF1, SIAH1, ENSG00000231196, LIG1, ENSG00000271888, CDC16, PPAN-P2RY11,
CCAR1, VILL, ENSG00000261067, MARCHF4, ITGAE, SCAP, TUBA3FP, MIIP, VWC2L, FUT6, UBE2D3, NEDD4, EPCAM, GLRX2, POC1A, DEPDC7, ARSF, DCAKD, MTF2, EXD2, ZNF324, MZT2A, SYN1, TRIM44, MXD3,
CNOT11, DNA2, DMGDH, ABCC6, ENSG00000257800, TTLL11, TMEM161B, NECTIN2, PHLDB1, SDCBP2-AS1, POLE4, LMNTD2, CENPU, FAM187A, AC074032.1, SYNGR2, KIAA0513, TERF2, ATXN3, AL008718.2, AC067750.1, AC018521.2, ESYT3, HEMK2, UBE2G2,
DHX33, JADE2, MGAT2, FKBP10, CTXN2, P3H4, SLC2A9, GALK2, TMEM198, ENOSF1, COPE, AC007638.1, LOC100507053, ZNF17, EHHADH, PRSS27, RN7SKP114, ENSG00000273654, ZC3H4, ENSG00000260669, TAOK1, SNHG25, AMBP, AL136376.1, TPH2,
DLGAP4, ENSG00000224467, IMPA1, TFRC, DNAJC16, PLK3, UBE3D, TMEM175, CFB, LINC02288, GSTM4, AC007881.3, NEDD9, XXYLT1, MEGF9, PITPNC1, FAAP20, ENSG00000236255, TCF25, CIMAP3, ENSG00000258017, MECR, RESF1, SNORD33, PDCD6IP,
BHLHE40, BMPR2, COMMD1, DCUN1D4, PDK3, ENSG00000264187, ENSG00000275161, PMFBP1, MIR6853, DAGLA, SQLE, ENSG00000233038, SNORD27, ENSG00000255339, GALT, ENSG00000257355, LEPROT, PKD1L2, MAP4K5, EIF5A2, VGF, CCDC107, GRHPR, ENSG00000186301, ENSG00000260233,
RNVU1-27, USP4, PDK2, AC100791.1, HDIP1, RNF216P1, PHF1, RDH14, SDAD1, HOOK2, ENSG00000238279, COX20, LOC124904634, UMPS, COL6A4P1, FHL2, RNF19A, ANKRD40, ACOT2, NT5M, SLC25A1, RSRP1, FAM151B, TACR1-AS1, ENSG00000228616,
ENSG00000268230, SUPT5H, BRPF1, F10, PXMP2, TMEM161A, ENSG00000226580, ATF6B, ETV5, IRS1, ZNF26, NFE2L1-DT, AP4E1, B3GNT2, BANP, MALAT1, INTS5, MAP7D2, ENSG00000274922, NANS, EPHA1, ANTKMT, RNF149, COMTD1, ZNF341-AS1,
TMA16, CDCA5, MYO9B, DENND3-AS1, UGT2B10, PPARGC1A, PSMA3-AS1, TAFA5, CENPS-CORT, MCM2, DPY30, PSME3IP1, SEH1L, DUSP11, PIP4P1, ZSCAN16-AS1, FBXL5, VPS13C, PECR, MAMDC2, CNOT10, TIMM10B, UGT2B4, GLTC1, MRTO4,
SQSTM1, NOP14, PRR5, TP53TG1, PROCR, AC022511.1, ENSG00000248161, AARS2, ASXL2, CSTF3-DT, PAICS, CHST13, FADS1, G6PC3, ANKRD37, ABHD18, INHBE, MMP17, ENSG00000140650, USP10, AC243585.2, ENSG00000256594, HEXIM2-AS2, RPL37, BUB1B,
SCG3, DRAM1, HERPUD2, ZAR1L, ENSG00000267750, HIPK1-AS1, NUP107, RASSF5, SOCS5, ENSG00000226200, ZNF668, CPE, RUSC1, FZD5, Z99572.1, MRRF, FAM216A, ENSG00000263934, DNAJC12, AGFG2, PLEKHG3, AP4B1, SLC25A28, MED17, MYL6B-AS1,
MADD, MRPS25, PRMT2IP, MYBPC1, TAF13, PCBD2, AC002310.4, PEG3, TKFC, CFAP61, MRPS2, PAK1, ENTPD2, ENSG00000258728, HIF1A, MNT, SPAG4, ANGEL1, IP6K2, BAP1, TNKS2, ITFG2-AS1, ENSG00000225880, CD63-AS1, IZUMO4,
HAUS8, RFC4, BLOC1S5, GCLC, KIF21A, SLC20A1, DYNLL1, BMI1, WDR18, CHID1, PLEKHM3, P4HA1, MORC2, TMEM169, STAU1, RAB10, BATF2, ENSG00000206828, SNRPA1-DT, TERLR1, LAMTOR1, EVPLL, ENSG00000227014, PLPP6, AC074327.1,
ZNF670, ENSG00000261094, SFXN4, ANKDD1B, THNSL1, KAT5, STAU2-AS1, SLC5A9, MIR3142HG, PRH1-PRR4, ENSG00000236269, SRARP, BBOX1, MCM8, ENSG00000255104, CCDC117, RPS7, BAIAP2, POLE3, AC015802.4, PEDS1, CHURC1-FNTB, ANKMY1, LINC01275, LOC124900372,
TIE1, ZNF674, AC245052.1, RPL35A, ENSG00000267852, ENSG00000234494, WWC2-AS2, ENSG00000100101, RRAGC-DT, HIST1H3B, MYL6, SLC22A10, ENSG00000272896, APAF1, CD37, TMEM45B, ZNF33A, PTRH2, SMAD3-AS1, CCDC92B, CHMP4B, CHD1L, TRAF6, DAB1, ELOVL6,
AL583852.1, TAF11, RPL17, NHSL1, ENSG00000245750, RTKN, ANP32E, GPR108, RCCD1, NDUFB8, MSX1, AC012615.4, TEDC2, EP400P1, SNHG16, HCP5, COL4A3, AP3S1, H4C2, NISCH, GTF3C6, SCFD2, NDUFAF4, UTP4, ENSG00000215110,
ARHGEF18, CMTR2, PIERCE1, PPP6R1, SAMD10, LOC105372480, SIL1, YPEL3, DNTTIP2, GRSF1, SPIN2B, DCTN5, INO80D, ENSG00000229947, AL354707.1, KIF18B, CTSB, AC018761.2, RBX1, NQO1, RAB24, ETS2, CTR9, AC010719.1, ARSK,
RASSF1-AS1, ASCC3, CUX1, HHATL, ERCC6, ENSG00000224441, SPC24, RFESD, MKLN1, SLCO2B1, GSK3B-DT, NET1, ZNF91, ACTG1, YAP1, STX6, SCD, CAST, RNF145, NGLY1, LRMDA, ASB1, CDIP1, TMEM150A, SELENOI,
KCTD5, TTLL12, KLHL21, DOCK6, SLC67A1, AC013726.1, ZNF622, APOE, EFTUD2, F2, LRCH3, CAP2, SNIP1, ENSG00000231113, GPR158, LINC-PINT, ADORA2A, NAMPT, STKLD1, ZNF37A, ARHGEF17, PPIL2, SLC25A39, ENSG00000184220, UICLM,
ACLY, NPM2, NR1D2, SGO1, AC107884.2, BLOC1S6, STAG1, ENSG00000262304, TIMM23B, CYBA, SATB2, CTSA, ZSCAN22, DCAF17, AL353622.2, CLDN12, KPNA5, MBTD1, GTF2H1, ENSG00000234928, TLE6, SNRPA, ENSG00000260420, USP39, SLC16A3,
ENSG00000269859, AMN1, NDUFC2, LOC100507250, QSOX1, SMIM26, TECPR2, TMEM123-DT, BCAN-AS2, ENSG00000257512, GPD1, WFIKKN1, TGFA, ENSG00000272752, AC004156.1, CHKB, AC005280.1, TM9SF3, ATF7IP2, MCM3AP, RFK, ENSG00000227482, LSM4, SCAND1, TXNDC9,
ENSG00000180385, SLC35F2, STEAP3, STXBP4, SLC25A40, RPS26, CENPO, PRPSAP2, TBCB, CMTM3, RAB7A, ENSG00000279691, CCDC154, SAFB2, PLEKHA8P1, DOK4, SH2B3, EHMT2, THUMPD2, NOL11, FBXW5, POU2F1, WDR45B, DSTYK, AL160408.2,
SLC38A4-AS1, RAD23A, WEE1, SLC25A47, LINC01549, ENSG00000247324, ETFA, MIF4GD, GALNS, SLC43A1, ENSG00000236347, VWA7, AC083900.1, COA6-AS1, ATP6V0A2, GAK, ZNHIT2, GOPC, HSPA9, UBA52, UBE2B, HPS4, PARG, PSMD3, ENSG00000256591,
ENSG00000261202, SNX18, TRAM2, DDB1, NME2, ENSG00000248275, RAD51-AS1, NGRN, WRAP53, APLP2, CEPT1, AC069213.1, CTCF, RANBP6, STAG1-DT, DENR, TRIM56, LOC124900430, XKR9, USP28, PDCD4, HASPIN, TFB1M, ZNF644, ALKBH3-AS1,
TMEM135, ZNF484, NCOA4, CEACAM1, DEAF1, IGHMBP2, PTPN18, ENSG00000271380, MRPL41, ENSG00000253196, ENSG00000268643, ENSG00000262879, CBX3, QRICH1, CTIF, ENSG00000234535, ANKRD39, CD27-AS1, ZFP36, PIK3C2A, AL513165.1, BCAR3, TTC5, GPRC5C, METTL9,
CDC14B, TMEM184A, SLC22A31, NAT10, ENSG00000267334, EXD3, SLC49A4, TTLL6, PDSS1, ENSG00000283299, AC087388.1, SH3D19, UTP18, GSTCD, ENSG00000227634, AMD1, PIK3CB, SHROOM1, TMEM87A, FBXL12, ATN1, LTBR, NEDD4L, RASAL2-AS1, SF3A3,
TMEM41A, POP7, ZMYND11, ENSG00000144785, STX3, SREK1, ENSG00000236519, ENSG00000197943, PIAS2, ENSG00000227028, GRAMD1A, KLF10, SH2D6, HMGN3, LRRC45, FYN, MAFK, SOS1, ENSG00000224043, KIDINS220, BOLA3, DDX18, SETBP1-DT, BTBD1, ENSG00000261514,
RPL13A, TPM3, UBE2Z, MIPEP, LIN9, BNIP1, UNKL, ENSG00000230185, PC, ENSG00000271049, HPS5, NIBAN2, NOSIP, SLC39A11, PI4K2B, PARL, PSMD7, U2SURP, KANSL1-AS1, ENSG00000264630, BLOC1S5-TXNDC5, CNOT1, NCOA6, INO80B, ENSG00000279753,
C15orf61, NOP9, AC126773.6, BZW1, SCRIB, EEF1A1P23, ENSG00000279859, CD164, TMEM134, SARDH, ENSG00000196605, DALRD3, STX18, SHH, PHF7, LOC388282, MRNIP, SCRN3, CENPS, MIR549A, CAMTA1, GDI2, GNL1, ALDOA, REXO2,
CCDC93, PRR4, DOT1L, GSE1, RAG1, DIMT1, SYT8, TMEM59, AC011005.4, ANKEF1, CHRAC1, CCNT2, UBE2L3, ENSG00000227589, NCDN, OXSR1, BLOC1S3, NUDC, ENSG00000278953, RN7SL3, DUSP6, SHANK2, GNAI2, CPSF7, CBX7,
CDKN1A, GABARAP, AC104187.1, ENSG00000250264, SHMT2, AP003306.1, ENSG00000224093, RNU5A-1, ENSG00000229143, SLC13A3, LCA5L, TMEM14B-DT, XYLB, AL157400.3, CDHR2, PSMA1, ENSG00000111671, ZNF212, SEPTIN8, SEC13, RPL36AL, TLE5, SPRING1, SRSF3, CHN2,
PSMG3-AS1, FAM193B, AC135050.5, BNIP3, TCERG1, LRRC75B, GLYCTK, SAXO1, PTPRS, MYO15B, PRC1, PPP4R3B-DT, TAPBPL, CYB5R4, GNL3, ECHDC2, GPHRA, ZFAND4, LCK, ENSG00000236514, NECTIN3, ARRDC2, RAB8A, ANKRD55-AS1, PLS1,
PPP2CB, RNU2-17P, ZCRB1, ENSG00000257878, ADGRL1-AS1, SNORD15A, LOC122526780, ACAA1, PTPN12, ZNF529, PROZ, TXN, SCGB2B2, LSM14B, ZNF460, ENSG00000246560, MDM2, AC092120.1, ID1, LGI4, STMN1, REV1, RPH3A, DMAP1, IRF2BPL,
ENSG00000278952, NOL9, ENSG00000266929, RPS25, CCL15, AC009133.2, ENSG00000262099, SPPL3, BCAP31, CASC3, ENSG00000243225, ENSG00000250282, POLR3E, SDHAF3, SIRT5, DMXL1, RPS20, DPY19L4, PSTK, SLC4A2, PTCD1, LINC02525, BRMS1L, AC020765.2, AL356441.1,
PSMB6, SUDS3, AC254633.1, ARL14EP, PRTG, CPSF1, GLRA1, RPL11, FZR1, SUPV3L1, FRG1HP, HCG9, PSMD6, MAP3K1, ETNK1-DT, UBE2V1, ADGRB3, LINC02280, AC005332.4, HK2, CCDC86, RRAGA, BRCA1, CBS, C9orf85,
ANKRD11, CDK13, TDRP, ZMYND8, ENSG00000267751, KAT14, THUMPD3, FNIP1, ENSG00000270419, ICAM1, LGALS8, PEX10, PROSER2-AS1, RN7SL1, C2orf76, ZNF296, FKBP2, KHDRBS1, FBXO11, EPC1-AS1, AC008738.1, UBE2D2, RAD51D, ABITRAM, TENT4A,
FOXA2, LZTS2, AL356652.1, NIFK-AS1, CA5A, TEFM, ACYP2, HMGCR, ERVK3-1, MVK, LYPLAL1, OGT, DOP1A, ASPHD1, SRP72P2, LIG3, CDC25C, GTPBP2, RCN1, TRIR, INTS7, HECTD1, AMPD2, DTWD1, PREPL,
CLK3, UQCR11, TMEM250, CSNK1E, DCK, AKR1A1, ATG12, MRPL39, ASPSCR1, PGRMC2, CAMK1, ATL1, XPO1, FKBP1A, ENSG00000273724, ENSG00000176912, LTO1, ACSM1, SLC60A2-DT, POLR2J, FAF1, SH3PXD2A, RPL12P3, CROT, DCP1A,
EXOSC1, MED31, EIF2B3, H1-9P, TIGD5, SORD2P, GTF2B, NDUFC2-KCTD14, LATS2, ARHGEF1, PSAP, EMID1, ISG20, ENSG00000273106, TRIAP1, GDF9, AP003119.3, FAM21EP, ABCC2, ST3GAL1, ENSG00000257135, UBXN6, KIAA1217, VPS18, VAC14,
SLC66A1, DAZAP1, CC2D1A, TM4SF5, CTU2, VMAC, SUCLA2, RCOR2, AC010205.1, USP37, STK4, IRF2, FAM117B, SRRD, NPDC1, EVI5L, AC009570.1, HIVEP1, ENSG00000234509, RABEP1, ERLIN2, AL358613.2, PKM, RPS3, ARFIP2,
PRICKLE3, CST3, SELENOP, ENSG00000230530, KPNB1, DIP2C-AS1, AP006621.1, MPDZ, TGIF2, RREB1, ENO2, NEMF, KDM7A, CALCOCO1, DOCK5, AC004830.2, TXNRD1, RRP8, TRCR1, ZNF740, ENSG00000227036, ADGRL1, DFFB, TIGD2, MAFG,
ZNF8-ERVK3-1, PCGF1, AC092944.1, ENSG00000187534, RPS6KC1, SNORC, DHX8, TSSC4, PPAN, TXNDC5, DNLZ, SF3B1, ALG14, BCL7C, LIPT1, HPF1, SNHG32, PABIR1, NUMA1, NT5DC3, LINC01909, H1-0, ABCA3, PCID2, ENSG00000273015,
POLD3, POLD2, POLR3GL, AC005540.1, OSER1, TRMT6, CCDC124, AL139120.1, ENSG00000261348, HROB, SFRP4, RBM4B, SLC37A3, VAMP8, CPPED1, TSLIG1, ZNF567, SLBP, GRM1, MIR1302-3, POLG, SLC12A7, ENSG00000237753, ZGPAT, LRRC28,
SMOX, BMS1P4-AGAP5, ZFP30, CNOT8, ENSG00000258325, ENSG00000261832, ANKRD1, PFAS, EIF4E2, IPO7, ASB6, MRPL24, STT3B, TYMS, AIRIM, ELMOD3, TBC1D12, KCNQ1OT1, CITED2, LOC127814295, TUB, RN7SL2, ENSG00000280057, ITGB4, HMGB1,
ENSG00000227038, AC134312.6, LINC01767, PIKFYVE, OGA, DANCR, FITM2, MAZ, FBLL1, LDAH, SLC25A18, DZIP1, MTHFR, TMEM131, CYGB, LSG1, ENSG00000276784, INSR, FAM86C2P, USH1G, AL356488.2, LIMS1, PTBP3, LINC01970, MAP3K13,
SH3BP2, ENSG00000258186, ENSG00000224897, SPATS2, LINC00485, ENSG00000281501, BRD2, DIP2B, SIRT1, ZNF90, CEP350, SULT2A1, ENSG00000224032, MINPP1, WDFY1, PCED1A, NICN1, SERP1, RPL35AP17, ALMS1P1, ENSG00000272205, TMC6, ACAP3, DDX51, ZNF623,
SLC35F6, TMEM14A, ISY1, POGK, RNASE2, HM13, LOC124904048, THBS4, RNU5F-1, MTTP, ZNF775-AS1, GDF15, ENSG00000224916, MEX3D, CC2D1B, PELATON, C2orf42, NAGK, PPP1R8, PTK2, LINC02331, ENSG00000242797, SNORA13, JUNB, CAMK2D,
ENSG00000223768, LINC02259, LYPLAL1-DT, AGT, NCBP3, APOL2, DR1, ST20-MTHFS, TXNDC12, SNRNP200, MACROD1, AKAIN1, AQP10, RPS3A, SCAF11, SFR1, IDH2, RALGDS, MAPK11, KANSL3, BAX, MIR375, U8, TTC3, COPS2,
DIAPH3, SEZ6L2, ENSG00000144455, ZNF180, PNPO, FAM3C, SLC9A1, EGLN3, ZKSCAN2, ENSG00000259579, UBAP2L, AC008622.2, KCTD21, MACROH2A1, HPS6, LOC124902769, TOB1-AS1, ENSG00000223398, ENSG00000255517, LAMTOR3, ENSG00000272969, NUF2, EMC1-AS1, LOC102723834, SNRPB,
MIR5093, AL359711.2, JAML, FAM120B, EP300-AS1, ENSG00000269476, IVD, CHCHD10, PDGFB, ACAD9, EEF1A1, LINC01484, NFAT5, B9D1, POLR3B, PAPOLG, METAP2, ENSG00000248235, BICRAL, ENSG00000276490, DARS2, LINC01635, SNORD58B, TBCCD1, MVB12A,
MIR5707, LINC03015, ZNF8, PTP4A2, PLOD2, BCL6, ZNF776, TNFRSF14, LOC100419318, ENSG00000266575, ABALON, ENSG00000272741, SH2B1, TSR3, ENPP3, TBX3, AQP3, MDP1, PHC3, IKZF3, ENSG00000244255, FN1, WIPI2, DEDD2, MYO15A,
FAM220A, SLC39A14, NR1D1, RAD50, RPS15, AC016831.1, GNG4, MTCH2, ENSG00000233780, MFAP1, UTP15, EFCAB13, SORBS2, AGAP1-IT1, ENSG00000261459, PNO1, TMEM98, RNU5B-1, EBPL, ZCWPW1, HSP90B1, ZFP64, GOLT1A, RETSAT, BET1,
COX14, ROMO1, HEMK1, AC010761.6, LHFPL5, RALGAPA2, HDLBP, ARK2N, PHLDB2, TMEM45A, ENSG00000218617, SLC25A36, ENSG00000272524, SRGAP1, SACM1L, VNN3P, ENSG00000273432, SLC35D2, AC103952.1, LINC00680, ACTB, CD63, EGOT, SH2B2, AL035427.1,
SLC4A7, ELF1, NEU1, PPARD, WDR26, MTRF1L, AC020978.4, GARS1, TBX6, ENSG00000255585, MASP1, ENSG00000273155, LOC107986277, TMEM52, PTPRN, C19orf53, BCAT1, NRAV, CEP104, UQCRQ, P2RX4, TAP2, MRNIP-DT, ENSG00000213486, SNORD32A,
ENSG00000279407, SLC2A3, STAG3L3, NCOA2, WDR87, MRPL21, RB1CC1, PSCA, PRR5-ARHGAP8, CCDC134, IDH1, ENSG00000248503, STARD4, AJUBA, RNU7-1, NME1, RNU6-745P, LEMD2, FH, RNF6, KDM1B, DMTN, ANKRD12, ADPGK, EPCIP-AS1,
LOC124904917, IST1, CUL1, CCDC9, AL353708.1, MIR762HG, PIK3IP1, EVA1B, PAH, ENSG00000263307, NCBP2AS2, AL034428.1, ZCCHC8, EPS8L2, HAUS3, SEPTIN9, DKK1, CAMK2G, NSMF, MCM3AP-AS1, ENSG00000272081, NME6, STAG3L5P, LSS, LAMTOR5,
ICE1, SLC27A5, COMMD5, FILIP1L, CEBPA, MRPL38, RNA5SP146, RNASEK, TMEM186, TOP3B, SLC12A1, RHOBTB3, ABR, AP4M1, NPAT, AC053503.5, ENSG00000279488, MMP11, GJB1, SNORD54, ENSG00000197912, SGK3, CABLES1, RANBP2, INPP5D
